Set: Abnormal CD8-positive, Alpha-Beta T Cell Physiology MP:0004392
Species: Mus musculus
Database: Enrichr library MGI Mammalian Phenotype Level 4 2024
Set type: genes associated with a phenotype
Resource: http://www.informatics.jax.org/

Genes (31):
Agk Bbc3 Bcl2l11 Cd274 Cd302 Cd3g Cd70 Cd8a Erap1 Foxp3 G6pc2 Havcr2 Hsh2d Ifnar1 Il12b Il15 Il21r Il23a Inpp5d Mcl1 Pdcd1lg2 Pik3cg Ppp3cb Prkd2 Psme2
Rras2 Lat2 Snrnp40 Stk4 Vav1 Xcr1
